Organism: Drosophila melanogaster
Source: Alliance of Genome Resources curated wild-type expression

Genes expressed here (3):
- Gr28a (Gustatory receptor 28a): (third instar larval stage, in situ reporter) PMID:29367405
- Gr89a (Gustatory receptor 89a): (third instar larval stage, in situ reporter) PMID:29367405
- pdm3 (pou domain motif 3): (third instar larval stage, immunohistochemistry) PMID:29367405; (third instar larval stage, in situ reporter) PMID:29367405

Structure: abdominal 2 ventral multidendritic neuron v'td2
Ventral multidendritic neuron v'td2 with its soma located in segment A2. It projects in the subesophageal zone (Qian et al., 2018).
Identifier: FBbt:00002583
Parent terms: is a larval abdominal 2 neuron; is a larval abdominal ventral multidendritic neuron v'td2
